regulation of bone resorption (GO:0045124)
Homo sapiens, miEAA, GO Annotations indirect mature

microRNAs (150):
hsa-let-7a-5p, hsa-let-7b-5p, hsa-let-7c-5p, hsa-let-7e-5p, hsa-miR-107, hsa-miR-10b-5p, hsa-miR-1205, hsa-miR-1236-3p, hsa-miR-124-3p, hsa-miR-1253, hsa-miR-125b-1-3p, hsa-miR-1273h-5p, hsa-miR-1275, hsa-miR-1296-3p, hsa-miR-135a-5p, hsa-miR-135b-5p, hsa-miR-146a-5p, hsa-miR-148a-3p, hsa-miR-149-3p, hsa-miR-150-5p, hsa-miR-155-5p, hsa-miR-16-5p, hsa-miR-17-3p, hsa-miR-1909-3p, hsa-miR-192-5p,
hsa-miR-193a-3p, hsa-miR-193b-3p, hsa-miR-194-3p, hsa-miR-198, hsa-miR-19a-3p, hsa-miR-19b-3p, hsa-miR-203a-3p, hsa-miR-204-5p, hsa-miR-205-5p, hsa-miR-208a-5p, hsa-miR-208b-5p, hsa-miR-20a-3p, hsa-miR-2116-3p, hsa-miR-217-5p, hsa-miR-22-3p, hsa-miR-23b-3p, hsa-miR-24-3p, hsa-miR-26b-5p, hsa-miR-27a-3p, hsa-miR-27b-3p, hsa-miR-30a-5p, hsa-miR-30b-3p, hsa-miR-30c-1-3p, hsa-miR-30c-2-3p, hsa-miR-30c-5p,
hsa-miR-31-5p, hsa-miR-3122, hsa-miR-3150b-3p, hsa-miR-3177-3p, hsa-miR-320a-3p, hsa-miR-330-3p, hsa-miR-338-3p, hsa-miR-33a-5p, hsa-miR-33b-5p, hsa-miR-342-3p, hsa-miR-34a-5p, hsa-miR-34c-5p, hsa-miR-363-3p, hsa-miR-3675-3p, hsa-miR-3689a-3p, hsa-miR-3689b-3p, hsa-miR-3689c, hsa-miR-370-3p, hsa-miR-374a-5p, hsa-miR-377-3p, hsa-miR-383-3p, hsa-miR-3913-5p, hsa-miR-3926, hsa-miR-3927-5p, hsa-miR-4252,
hsa-miR-4284, hsa-miR-4418, hsa-miR-4434, hsa-miR-4447, hsa-miR-4472, hsa-miR-449a, hsa-miR-449b-5p, hsa-miR-450a-1-3p, hsa-miR-4516, hsa-miR-4525, hsa-miR-455-3p, hsa-miR-4665-5p, hsa-miR-4688, hsa-miR-4691-5p, hsa-miR-4713-5p, hsa-miR-4723-5p, hsa-miR-4728-5p, hsa-miR-4784, hsa-miR-483-3p, hsa-miR-484, hsa-miR-486-3p, hsa-miR-501-3p, hsa-miR-5010-5p, hsa-miR-502-3p, hsa-miR-509-3-5p,
hsa-miR-509-5p, hsa-miR-514a-5p, hsa-miR-5193, hsa-miR-532-3p, hsa-miR-5589-3p, hsa-miR-5693, hsa-miR-5698, hsa-miR-5703, hsa-miR-6089, hsa-miR-6132, hsa-miR-615-3p, hsa-miR-625-5p, hsa-miR-6513-5p, hsa-miR-660-3p, hsa-miR-665, hsa-miR-6722-3p, hsa-miR-6743-5p, hsa-miR-6749-3p, hsa-miR-6779-5p, hsa-miR-6780a-5p, hsa-miR-6785-5p, hsa-miR-6788-5p, hsa-miR-6792-3p, hsa-miR-6794-3p, hsa-miR-6799-5p,
hsa-miR-6807-3p, hsa-miR-6807-5p, hsa-miR-6817-3p, hsa-miR-6825-5p, hsa-miR-6835-3p, hsa-miR-6836-5p, hsa-miR-6845-3p, hsa-miR-6870-5p, hsa-miR-6873-3p, hsa-miR-6881-3p, hsa-miR-6883-5p, hsa-miR-7106-5p, hsa-miR-7109-5p, hsa-miR-7110-3p, hsa-miR-7111-5p, hsa-miR-765, hsa-miR-7977, hsa-miR-8087, hsa-miR-8485, hsa-miR-877-3p, hsa-miR-887-5p, hsa-miR-9-5p, hsa-miR-92a-3p, hsa-miR-944, hsa-miR-98-5p
